isolated mitochondrial myopathy
Caenorhabditis elegans, Alliance of Genome Resources disease annotations

A mitochondrial myopathy that is characterized by onset of proximal lower limb weakness and exercise intolerance in the first decade of life and that has material basis in heterozygous mutation in the CHCHD10 gene on chromosome 22q11.

Identifier: DOID:0081357
Synonyms: Autosomal dominant mitochondrial myopathy with exercise intolerance; IMMD; MITOCHONDRIAL MYOPATHY, ISOLATED, AUTOSOMAL DOMINANT
Parent terms: is a autosomal dominant disease; is a mitochondrial myopathy
Evidence codes: IEA electronic annotation

Associated genes (1):
- har-1 (Hemiasterlin resistant protein 1): implicated via orthology, IEA based on CHCHD10 (Hsa), Chchd10 (Mmu), MIX17 (Sce)
